# restrictive dermopathy

Organism: Saccharomyces cerevisiae S288C
Source: Alliance of Genome Resources disease annotations
Evidence codes: IEA electronic annotation; ISS sequence or structural similarity

A skin disease characterized by thin, tightly adherent translucent skin with erosions at flexure sites, superficial vessels, typical facial dysmorphism, and generalized joint ankylosis. Prenatal signs may include intrauterine growth retardation, reduced fetal movements, polyhydramnios, and premature rupture of the membranes. Most infants die within the first week of life.

Associated genes (2):
- STE24 (zinc metalloprotease): implicated via orthology, IEA based on ZMPSTE24 (Hsa) | implicated, ISS based on ZMPSTE24 (Hsa) PMID:29794150
- FAT1 (long-chain fatty acid transporter FAT1): implicated via orthology, IEA based on Slc27a4 (Mmu)

Identifier: DOID:0060762
Synonyms: fetal hypokinesia sequence due to restrictive dermopathy; hyperkeratosis-contracture syndrome; infantile restrictive dermopathy; lethal restrictive dermopathy; lethal tight skin contracture syndrome; tight skin contracture syndrome
Parent terms: is a Skin Abnormalities; is a Laminopathies; is a Contracture
Child terms with annotated genes: restrictive dermopathy 1 (1)
